Relations of Homo sapiens TEX11 in curated interaction databases, through Pathway Commons

TEX11 interacts with ATXN3 (IntAct/BioGRID/HPRD) [PMID 16713569, 32814053]; BCL2L2 (IntAct/BioGRID) [PMID 27107012]; BCL2L2-PABPN1 (IntAct/BioGRID) [PMID 27107012]; BEX1 (IntAct/BioGRID) [PMID 25416956]; BORCS8 (IntAct/BioGRID) [PMID 16189514, 25416956, 27107012, 32296183]; BRMS1L (IntAct/BioGRID) [PMID 32296183]; C2CD6 (IntAct/BioGRID/HPRD) [PMID 16189514]; C6orf226 (IntAct/BioGRID) [PMID 25416956]; CAPN10 (HPRD) [PMID 16189514]; CBY2 (IntAct/BioGRID) [PMID 25416956, 32296183]; CCDC198 (IntAct/BioGRID) [PMID 25416956, 30886144, 32296183]; CCND2 (BioGRID) [PMID 30217970]; CCND3 (BioGRID) [PMID 30217970]; CD74 (IntAct/BioGRID) [PMID 32296183]; CDKN1A (IntAct/BioGRID/HPRD) [PMID 16189514, 25416956, 30217970]; CDKN2D (BioGRID) [PMID 30217970]; CENPP (IntAct/BioGRID) [PMID 25416956]; CEP55 (BioGRID) [PMID 30217970]; CEP85L (IntAct/BioGRID) [PMID 32296183]; CFAP53 (IntAct/BioGRID/HPRD) [PMID 16189514]; CLK1 (BioGRID) [PMID 26167880]; CNOT7 (BioGRID) [PMID 30217970]; COL20A1 (IntAct/BioGRID/HPRD) [PMID 16189514, 25416956]; CXCL14 (IntAct/BioGRID) [PMID 25416956]; DMTN (IntAct/BioGRID) [PMID 32296183].
TEX11 interacts with DUSP21 (IntAct/BioGRID) [PMID 25416956, 32296183]; DUSP6 (IntAct/BioGRID/HPRD) [PMID 16189514]; EFHC1 (IntAct/BioGRID/HPRD) [PMID 16189514, 25910212, 32296183]; EXOSC1 (BioGRID) [PMID 30217970]; EXOSC5 (BioGRID) [PMID 30217970]; FAAP20 (IntAct/BioGRID) [PMID 32296183]; FAM156A (IntAct/BioGRID) [PMID 25416956]; FAM156B (IntAct/BioGRID) [PMID 25416956]; FAM161B (IntAct/BioGRID) [PMID 32296183]; FAM217A (IntAct/BioGRID) [PMID 32296183]; FBF1 (IntAct/BioGRID) [PMID 25416956]; GATAD2B (IntAct/BioGRID) [PMID 25416956]; GPSM3 (IntAct/BioGRID) [PMID 32296183]; GRXCR1 (IntAct/BioGRID) [PMID 32296183]; HOXB5 (IntAct/BioGRID) [PMID 32296183]; HYI (IntAct/BioGRID/HPRD) [PMID 16189514, 25416956]; ING3 (IntAct/BioGRID) [PMID 25416956, 32296183]; KANK2 (IntAct/BioGRID) [PMID 32296183]; KCTD10 (IntAct/BioGRID) [PMID 32296183]; KIAA0408 (IntAct/BioGRID/HPRD) [PMID 16189514]; KIAA1217 (IntAct/BioGRID) [PMID 16189514]; KPNB1 (IntAct) [PMID 27107014]; KRT6B (IntAct/BioGRID) [PMID 32296183]; LIN37 (IntAct/BioGRID/HPRD) [PMID 16189514]; LRCH2 (IntAct/BioGRID) [PMID 32296183].
TEX11 interacts with LRRC36 (IntAct/BioGRID) [PMID 32296183]; LSM2 (IntAct/BioGRID) [PMID 27107012]; MAD1L1 (IntAct/BioGRID/HPRD) [PMID 16189514, 27107012]; MAPK9 (IntAct/BioGRID) [PMID 25416956, 32296183]; MAPKBP1 (IntAct/BioGRID) [PMID 25416956, 32296183]; MEF2B (BioGRID/HPRD) [PMID 16189514, 32296183]; MORF4L1 (BioGRID) [PMID 30217970]; MRFAP1 (IntAct/BioGRID) [PMID 30217970, 32296183]; MRFAP1L1 (BioGRID) [PMID 30217970]; MTA1 (BioGRID) [PMID 30217970]; MYEF2 (IntAct/BioGRID) [PMID 25416956]; NECAB2 (IntAct/BioGRID/HPRD) [PMID 16189514, 32296183]; NEFL (BioGRID) [PMID 25416956, 26871637]; NRIP1 (IntAct/BioGRID/HPRD) [PMID 16189514]; PIAS1 (BioGRID) [PMID 30217970]; POM121 (IntAct/BioGRID/HPRD) [PMID 16189514, 25416956]; POM121C (BioGRID/HPRD) [PMID 16189514, 25416956]; PPP1R18 (IntAct/BioGRID) [PMID 25416956, 32296183]; PRPSAP2 (IntAct/BioGRID) [PMID 32296183]; PTPDC1 (IntAct/BioGRID) [PMID 32296183]; QKI (BioGRID) [PMID 30217970]; REXO1L1P (IntAct) [PMID 25416956]; REXO1L6P (BioGRID) [PMID 25416956]; RIBC1 (IntAct/BioGRID) [PMID 25416956]; RIBC2 (IntAct/BioGRID/HPRD) [PMID 16189514].
TEX11 interacts with SCAF8 (IntAct/BioGRID) [PMID 32296183]; SEPTIN1 (IntAct/BioGRID) [PMID 25416956]; SH3GLB2 (BioGRID) [PMID 30217970]; SHOC1 (BioGRID) [PMID 29742103]; SNW1 (IntAct/BioGRID) [PMID 25416956]; SNX32 (BioGRID) [PMID 30217970]; SNX6 (IntAct/BioGRID) [PMID 32296183]; SNX7 (IntAct/BioGRID/HPRD) [PMID 16189514, 25416956]; SOX5 (IntAct/BioGRID) [PMID 32296183]; SPMIP5 (IntAct/BioGRID/HPRD) [PMID 16189514]; STMN2 (IntAct/BioGRID/HPRD) [PMID 16189514, 25416956, 30217970, 32296183]; SUPT5H (BioGRID) [PMID 30217970]; TBC1D22B (IntAct/BioGRID) [PMID 25416956]; TCHP (IntAct/BioGRID/HPRD) [PMID 16189514]; TIPIN (IntAct/BioGRID) [PMID 25416956]; TOPBP1 (BioGRID) [PMID 30217970]; TSC22D4 (IntAct/BioGRID/HPRD) [PMID 16189514, 25416956]; TSG101 (BioGRID) [PMID 30217970]; USP15 (IntAct/BioGRID) [PMID 32296183]; UTP14C (IntAct/BioGRID) [PMID 25416956, 32296183]; VIL1 (IntAct/BioGRID/HPRD) [PMID 16189514]; ZNF414 (IntAct/BioGRID/HPRD) [PMID 16189514, 32296183]; ZRANB1 (BioGRID) [PMID 35944360].